Organism: Homo sapiens
Source: miEAA, miRTarBase mature

microRNAs (4):
hsa-miR-196a-3p hsa-miR-6077 hsa-miR-765 hsa-miR-766-5p

microRNA set: LINGO1
